# MP_ABSENT_EGG_CYLINDERS

Organism: Mus musculus
Source: MSigDB 2026.2.Mm, Mammalian Phenotype Ontology

inability of inner cell mass cells to grow towards the abembryonic pole to form a cylinder-like structure

Members (20):
Acvr1b, Brca1, Ccdc59, Cops2, Dmbt1, Kdm1a, Med28, Ncapg2, Nle1, Pkm, Pold3, Rack1, Rbbp8, Sall4, Smad4, Smarcc1, Sox2, Supv3l1, Tsix, Yy1

Exact source: MP:0001694
